# adult mushroom body astrocyte-like glial cell

Organism: Drosophila melanogaster
Source: FlyBase phenotype annotations (phenotypic class, or the anatomical structure affected)

Adult astrocyte-like glial cell that projects into the mushroom body (Kremer et al., 2017). Glial process density is low in the synapse-rich regions of the calyx and lobes; processes show thin branches with local thickenings at various positions within their network (Kremer et al., 2017).

Genes whose perturbation gives this phenotype (1):
- Tre1 (Trapped in endoderm 1): Tre1<attP> (absent) PMID:38096817

Identifier: FBbt:00049508
Synonyms: adult mushroom body ALG; adult mushroom body reticular glial cell
Parent terms: is a adult central brain astrocyte-like glial cell
